# Liverome Superpanel

Organism: Homo sapiens
Source: PanelApp Australia gene panels (green: diagnostic grade; amber: borderline; red: low evidence)

Genes on the panel (167):
- ABCB11: green, (biallelic; Cholestasis, progressive familial intrahepatic 2, MIM#	601847) PMID:9806540; (biallelic; Cholestasis, benign recurrent intrahepatic, 2, MIM# 605479 AR; Cholestasis, progressive familial intrahepatic 2, MIM# 601847 AR) PMID:16871584 PMID:23141890; (biallelic; progressive familial intrahepatic cholestasis type 2 MONDO:0011156; Disorders of bile acid metabolism) PMID:9806540
- ABCB4 (ATP binding cassette subfamily B member 4): green, (both monoallelic and biallelic (but biallelic mutations cause a more severe disease form); Cholestasis, progressive familial intrahepatic 3 MIM#602347; disorder of bile acid metabolism) PMID:8666348 PMID:17726488; (biallelic; Disorders of bile acid metabolism; progressive familial intrahepatic cholestasis type 3 MONDO:0011214) PMID:8666348; (biallelic; Progressive familial intrahepatic cholestasis type 3, MONDO:0011214)
- ABCB6: red, (monoallelic; familial pseudohyperkalemia MONDO:0012204; Disorders of heme synthesis and porphyrias) PMID:24947683
- ABCC2: green, (biallelic; Disorders of haem degradation and bilirubin metabolism; Dubin-Johnson syndrome MONDO:0009380); (biallelic; Dubin-Johnson syndrome, MIM# 237500)
- ABCD3: amber, (biallelic; Bile acid synthesis defect, congenital, 5 (MIM#616278)) PMID:25168382
- ABCG5: red, (biallelic; Sitosterolemia 2, MIM# 618666) PMID:18441155
- ABCG8: red, (biallelic; Sitosterolemia 1, MIM# 210250) PMID:18441155
- ACADM: green, (biallelic; Acyl-CoA dehydrogenase, medium chain, deficiency of, MIM#	201450)
- ADK: green, (biallelic; Hypermethioninemia due to adenosine kinase deficiency, MIM# 614300) PMID:21963049 PMID:17120046
- AKR1D1: green, (biallelic; Bile acid synthesis defect, congenital, 2, MIM# 235555) PMID:12970144 PMID:20522910; (biallelic; Bile acid synthesis defect, congenital, 2, MIM#	235555) PMID:12970144 PMID:20522910
- ALAD: green, (biallelic; Porphyria, acute hepatic 612740; {Lead poisoning, susceptibility to} 612740) PMID:16343966 PMID:30724374
- ALAS2: green, (x-linked; Protoporphyria, erythropoietic, X-linked, 300752; Anemia, sideroblastic, X-linked, 300751)
- ALDOB: green, (biallelic; Fructose intolerance, hereditary, MIM#	229600); (biallelic; Fructose intolerance, hereditary, MIM# 229600)
- ALG5: green, (monoallelic; Polycystic kidney disease 7, MIM# 620056; Multiple small kidney cysts, progressive interstitial fibrosis, and kidney function decline) PMID:35896117
- ALG8: green, (monoallelic; Polycystic liver disease 3 with or without kidney cysts, MIM#	617874) PMID:28375157 PMID:15235028
- ALG9: amber, (monoallelic; Polycystic liver and kidney disease) PMID:31395617 PMID:30652979
- ALMS1: green, (biallelic; Alstrom syndrome, MIM#	203800) PMID:25296579
- AMACR: green, (biallelic; Bile acid synthesis defect, congenital, 4, MIM#	214950) PMID:31951345 PMID:24735479; (biallelic; Bile acid synthesis defect, congenital, 4, MIM# 214950) PMID:31951345 PMID:24735479
- ARG1: red, (biallelic; Argininemia, MIM# 207800)
- ASL: green, (biallelic; Argininosuccinic aciduria	207900) PMID:2263616 PMID:12408190
- ATP6AP1: green, (x-linked; Immunodeficiency 47, MIM#	300972) PMID:27231034 PMID:32216104
- ATP6AP2: green, (x-linked; Congenital disorder of glycosylation, type IIr, MIM#	301045) PMID:29127204 PMID:29388887
- ATP7B: green, (biallelic; Wilson disease, MIM# 277900); (biallelic; Wilson disease, MIM#277900)
- ATP8B1: green, (biallelic; progressive familial intrahepatic cholestasis type 1 MONDO:0008892; Disorders of bile acid metabolism) PMID:9500542; (biallelic; Cholestasis, progressive familial intrahepatic 1, MIM#	211600) PMID:15239083; (both monoallelic and biallelic (but biallelic mutations cause a more severe disease form); Cholestasis, progressive familial intrahepatic 1, MIM# 211600; Cholestasis, benign recurrent intrahepatic, MIM# 243300) PMID:15239083
- BAAT: green, (biallelic; Bile acid conjugation defect 1, MIM# 619232) PMID:12704386 PMID:23415802
- BCS1L: green, (biallelic; GRACILE syndrome, MIM# 603358; Mitochondrial complex III deficiency, nuclear type 1 , MIM#112400) PMID:12215968; (biallelic; GRACILE syndrome, MIM# 603358; Mitochondrial complex III deficiency, nuclear type 1 , MIM#112400) PMID:12910490 PMID:12215968
- BLVRA: amber, (both monoallelic and biallelic; Disorders of haem degradation and bilirubin metabolism; hyperbiliverdinemia MONDO:0013595)
- CC2D2A: green, (biallelic; COACH syndrome 2, MIM# 619111; Meckel syndrome 6, MIM#612284)
- CFTR: green, (biallelic; Cystic fibrosis, MIM# 219700) PMID:25097709 PMID:8813874
- CLDN1: green, (biallelic; Ichthyosis, leukocyte vacuoles, alopecia, and sclerosing cholangitis MIM#607626) PMID:12164927 PMID:11889141
- CLPX: red, (monoallelic; protoporphyria, erythropoietic, 2 MONDO:0060729) PMID:28874591 PMID:25957689
- COG7: green, (biallelic; Congenital disorder of glycosylation, type IIe , MIM#608779) PMID:19577670 PMID:17395513
- COQ2: red, (biallelic; Coenzyme Q10 deficiency, primary, 1, MIM#607426) PMID:17332895
- CPOX: green, (both monoallelic and biallelic; Coproporphyria 121300; Hereditary coproporphyria (Acute neuropathic porphyrias))
- CPT2: green, (biallelic; CPT II deficiency, infantile, MIM#	600649) PMID:8651281 PMID:1528846
- CYB5A: amber, (biallelic; Disorders of haem degradation and bilirubin metabolism; methemoglobinemia type 4 MONDO:0009605)
- CYB5R3: green, (biallelic; Disorders of haem degradation and bilirubin metabolism; methemoglobinemia due to deficiency of methemoglobin reductase MONDO:0009606)
- CYC1: red, (biallelic; Mitochondrial complex III deficiency, nuclear type 6, MIM#	615453) PMID:23910460
- CYP27A1: green, (biallelic; Cerebrotendinous xanthomatosis, MIM# 213700)
- CYP7B1: green, (biallelic; Bile acid synthesis defect, congenital, 3, MIM# 613812) PMID:31337596 PMID:30366773; (biallelic; Bile acid synthesis defect, congenital, 3, MIM#	613812) PMID:9802883 PMID:31337596
- DCDC2: green, (biallelic; Sclerosing cholangitis, neonatal, MIM# 617394) PMID:27319779 PMID:27469900
- DGUOK: green, (biallelic; Mitochondrial DNA depletion syndrome 3 (hepatocerebral type), MIM# 251880; Portal hypertension, noncirrhotic, 1, MIM# 617068)
- DHCR7: amber, (biallelic; Smith-Lemli-Opitz syndrome, MIM# 270400) PMID:20052364
- DNAJB11 (DnaJ heat shock protein family (Hsp40) member B11): green, (both monoallelic and biallelic (but biallelic mutations cause a more severe disease form); Polycystic kidney disease 6 with or without polycystic liver disease (618061); Ivermark II syndrome) PMID:29706351 PMID:29777155
- ERCC1 (ERCC excision repair 1, endonuclease non-catalytic subunit): green, (biallelic; Hepatorenal syndrome, MONDO:0001382, ERCC1-related); (biallelic; Hepatorenal syndrome, MONDO:0001382, ERCC1-related) PMID:40684071
- FAH: green, (biallelic; Tyrosinemia, type I, MIM#276700) PMID:15759101; (biallelic; Tyrosinaemia, type I, MIM# 276700)
- FECH: green, (biallelic; Protoporphyria, erythropoietic, autosomal recessive, 177000) PMID:20105171 PMID:23016163
- FH: green, (biallelic; Fumarase deficiency, MIM#606812)
- FOCAD: green, (biallelic; Liver disease, severe congenital, MIM# 619991); (biallelic; Liver disease, severe congenital, MIM# 619991) PMID:35864190
- GALM: green, (biallelic; type IV galactosaemia) PMID:30451973 PMID:30910422
- GALT: green, (biallelic; Galactosaemia, MIM#230400); (biallelic; Galactosemia, MIM# 230400) PMID:30693370
- GANAB: green, (monoallelic; Polycystic kidney disease 3 (600666)) PMID:29243290 PMID:27259053
- GATA1: amber, (x-linked; Thrombocytopenia, X-linked, with or without dyserythropoietic anemia, 300367; Congenital erythropoietic porphyria) PMID:25251786 PMID:17148589
- GBA1: green, (biallelic; Gaucher disease) PMID:32324335
- GBE1: green, (biallelic; Glycogen storage disease IV, MIM# 232500); (biallelic; Glycogen storage disease IV, MIM#	232500)
- GFM1: green, (biallelic; Combined oxidative phosphorylation deficiency 1, MIM#	609060) PMID:31680380 PMID:23430926
- HADHA: green, (biallelic; Mitochondrial trifunctional protein deficiency, MIM#	609015) | red, (biallelic; LCHAD deficiency, MIM# 609016; Mitochondrial trifunctional protein deficiency, MIM# 609015) PMID:9003853
- HADHB: green, (biallelic; Trifunctional protein deficiency, MIM#	609015)
- HAMP (hepcidin antimicrobial peptide): red, (biallelic; Hemochromatosis, type 2B, MIM# 613313) PMID:12469120
- HFE (homeostatic iron regulator): red, (biallelic; Hemochromatosis, MIM# 235200); (both monoallelic and biallelic; {Porphyria cutanea tarda, susceptibility to}, 176100; {Porphyria variegata, susceptibility to}, 176200)
- HJV: red, (biallelic; Hemochromatosis, type 2A, MIM# 602390)
- HMBS: green, (monoallelic; Porphyria, acute intermittent, 176000; Porphyria, acute intermittent, nonerythroid variant, 176000)
- HMOX1 (heme oxygenase 1): green, (biallelic; Disorders of haem degradation and bilirubin metabolism; heme oxygenase 1 deficiency MONDO:0013536)
- HNF1B: green, (monoallelic; Renal cysts and diabetes syndrome, MIM# 137920) PMID:28324003 PMID:29727438
- HSD3B7: green, (biallelic; Bile acid synthesis defect, congenital, 1, MIM#	607765) PMID:12679481 PMID:11067870; (biallelic; Bile acid synthesis defect, congenital, 1 MIM#607765)
- IARS1: green, (biallelic; Growth retardation, impaired intellectual development, hypotonia, and hepatopathy, MIM#	617093) PMID:27426735 PMID:27891590 | amber, (biallelic; Growth retardation, impaired intellectual development, hypotonia, and hepatopathy, MIM#617093) PMID:27426735 PMID:27891590
- IFT56: green, (biallelic; Biliary, renal, neurologic, and skeletal syndrome, MIM# 619534; Ciliopathy Syndrome with Biliary, Renal, Neurological, and Skeletal Manifestations) PMID:34177428 PMID:32617964
- IL18BP: amber, (biallelic; {Hepatitis, fulminant viral, susceptibility to}	618549) PMID:31213488 PMID:41334112
- INVS: red, (biallelic; Nephronophthisis 2, infantile, MIM# 602088) PMID:10421642
- JAG1: green, (monoallelic; Alagille syndrome, MIM#118450); (monoallelic; Alagille syndrome, MIM#  118450)
- KIF12: green, (biallelic; Cholestasis, progressive familial intrahepatic, 8, MIM# 619662) PMID:30250217 PMID:30976738
- LARS1: green, (biallelic; Infantile liver failure syndrome 1, MIM# 615438) PMID:30349989 | amber, (biallelic; Infantile liver failure syndrome 1, MIM# 615438) PMID:28774368 PMID:30349989
- LIPA: green, (biallelic; Cholesteryl ester storage disease, MIM# 278000; Wolman disease, MIM# 278000) PMID:8617513 PMID:21963785 | amber, (biallelic; Cholesteryl ester storage disease, MIM# 278000; Wolman disease, MIM# 278000)
- LRP5: green, (monoallelic; Polycystic liver disease 4 with or without kidney cysts (617875)) PMID:25920554
- LSR: green, (biallelic; Progressive familial intrahepatic cholestasis, MONDO:0015762, LSR-related; transient neonatal cholestasis) PMID:32303357 PMID:30250217
- MARS1: green, (biallelic; Interstitial lung and liver disease, MIM#615486) PMID:24103465 PMID:25913036
- MED12: green, (other; Hardikar syndrome, MIM# 301068)
- MKS1: red, (biallelic; Meckel syndrome 1, MIM# 249000)
- MMP15 (matrix metallopeptidase 15): amber, (biallelic; Cholestasis; Congenital heart disease) PMID:33875846
- MPI: green, (biallelic; Congenital disorder of glycosylation, type Ib, MIM# 602579) PMID:25902754 | amber, (biallelic; Congenital disorder of glycosylation, type Ib, MIM# 602579)
- MPV17: green, (biallelic; Mitochondrial DNA depletion syndrome 6 (hepatocerebral type), MIM# 256810); (biallelic; Mitochondrial DNA depletion syndrome 6 (hepatocerebral type), MIM#	256810) PMID:18695062
- MRM2: amber, (biallelic; Mitochondrial DNA depletion syndrome 17, MIM#	618567) PMID:28973171
- MTM1: amber, (x-linked; Myopathy, centronuclear, X-linked, MIM# 310400)
- MVK: red, (biallelic; Mevalonic aciduria, MIM# 610377)
- MYO5B: green, (biallelic; Microvillus inclusion disease, MIM#251850; Cholestasis, progressive familial intrahepatic, 10, MIM# 619868) PMID:28027573 PMID:27532546
- NBAS: green, (biallelic; Infantile liver failure syndrome 2, MIM#	616483) PMID:26073778
- NOTCH2: green, (monoallelic; Alagille syndrome 2 (MIM#610205)) PMID:16773578 PMID:21378985; (monoallelic; Alagille syndrome 2, MIM#	610205)
- NPC1 (NPC intracellular cholesterol transporter 1): green, (biallelic; Niemann-Pick disease, MIM# 257220); (biallelic; Niemann-Pick disease, MIM#	257220) PMID:25902754
- NPC2: green, (biallelic; Niemann-pick disease, type C2 MIM#607625)
- NPHP1: red, (biallelic; Joubert syndrome 4 609583; Nephronophthisis 1, juvenile ,MIM# 256100)
- NPHP3: green, (biallelic; Renal-hepatic-pancreatic dysplasia 1, MIM# 208540) PMID:18371931 PMID:20007846
- NPHP4 (nephrocystin 4): red, (biallelic; Nephronophthisis 4, MIM# 606966; Senior-Loken syndrome 4, MIM# 606996)
- NR1H4: green, (biallelic; Cholestasis, progressive familial intrahepatic, 5, MIM# 617049) PMID:26888176 PMID:32443034; (biallelic; Disorders of bile acid metabolism; cholestasis, progressive familial intrahepatic, 5 MONDO:0014884); (biallelic; Cholestasis, progressive familial intrahepatic, 5, MIM#	617049) PMID:26888176 PMID:32443034
- NUDCD2: amber, (biallelic; Multiple congenital anomalies (MONDO:0019042), NUDCD2-related) PMID:37272762
- OTC (ornithine transcarbamylase): green, (x-linked; Ornithine transcarbamylase deficiency, MIM#	311250) PMID:28887792 PMID:25902754
- PEX1: green, (biallelic; Peroxisome biogenesis disorder 1A (Zellweger), MIM# 214100)
- PEX10: red, (biallelic; Peroxisome biogenesis disorder 6A (Zellweger), MIM# 614870)
- PEX11B: red, (biallelic; Peroxisome biogenesis disorder 14B, MIM# 614920)
- PEX12: green, (biallelic; Peroxisome biogenesis disorder 3A (Zellweger) (MIM#614859))
- PEX13: red, (biallelic; Peroxisome biogenesis disorder 11A (Zellweger), MIM# 614883)
- PEX14: amber, (biallelic; Peroxisome biogenesis disorder 13A (Zellweger), MIM# 614887) PMID:21686775 PMID:18285423
- PEX16 (peroxisomal biogenesis factor 16): red, (biallelic; Peroxisome biogenesis disorder 13A (Zellweger), MIM# 614887)
- PEX19: red, (biallelic; Peroxisome biogenesis disorder 8A (Zellweger), MIM# 614876) PMID:20683989
- PEX2: green, (biallelic; Peroxisome biogenesis disorder 5A (Zellweger) MIM#614866)
- PEX26: green, (biallelic; Peroxisome biogenesis disorder 7A (Zellweger) MIM#614872)
- PEX3: red, (biallelic; Peroxisome biogenesis disorder 12A (Zellweger), MIM# 614886)
- PEX5: red, (biallelic; Peroxisome biogenesis disorder 10A (Zellweger), MIM# 614882)
- PEX6: green, (biallelic; Peroxisome biogenesis disorder 4A (Zellweger) (MIM#614862))
- PEX7: red, (biallelic; Peroxisome biogenesis disorder 2A (Zellweger), MIM# 214110)
- PHKG2: green, (biallelic; Glycogen storage disease IXc, MIM# 613027) PMID:8896567 PMID:9384616
- PKD1: green, (monoallelic; Polycystic Kidney Disease 1 with or without polycystic liver disease (173900)) PMID:8554072 PMID:3178424
- PKD2: green, (monoallelic; Polycystic Kidney Disease 2 with or without polycystic liver disease (613095)) PMID:29321346
- PKHD1: green, (both monoallelic and biallelic (but biallelic mutations cause a more severe disease form); Polycystic kidney disease 4 with or without hepatic disease (263200)) PMID:11135065 PMID:30211211; (biallelic; Polycystic kidney disease 4, with or without hepatic disease, MIM# 263200) PMID:30366773 PMID:25771912
- PLEC (plectin): amber, (biallelic; Progressive familial intrahepatic cholestasis, MONDO:0015762, PLEC-related) PMID:39168815
- POLG: green, (biallelic; Mitochondrial DNA depletion syndrome 4A (Alpers type), MIM#	203700) PMID:20220442 | red, (biallelic; Mitochondrial DNA depletion syndrome 4A (Alpers type), MIM# 203700)
- POLG2: amber, (both monoallelic and biallelic; Mitochondrial DNA depletion syndrome 16 (hepatic type), MIM#	618528; Progressive external ophthalmoplegia with mitochondrial DNA deletions, autosomal dominant, ) PMID:27592148 PMID:30157269
- PPM1F: red, (biallelic; sclerosing cholangitis; short stature) PMID:30250217
- PPOX (protoporphyrinogen oxidase): green, (both monoallelic and biallelic; Porphyria variegata, MIM# 176200; Variegate porphyria, childhood-onset, MIM# 620483) PMID:27982422 PMID:9811936
- PRKCSH: green, (monoallelic; Polycystic Liver Disease 1 with or without kidney cysts (174050)) PMID:11047756 PMID:29038287
- PSKH1 (protein serine kinase H1): green, (biallelic; Cholestasis, progressive familial intrahepatic, 13, MIM# 620962)
- PTF1A (pancreas associated transcription factor 1a): red, (biallelic; Pancreatic agenesis 2, MIM#	615935) PMID:24212882
- PTK2B: red, (monoallelic; Inborn error of immunity, MONDO:0003778, PTK2B-related) PMID:42252453
- PYGL: green, (biallelic; Glycogen storage disease VI, MIM# 232700) PMID:32892177
- RINT1: green, (biallelic; Infantile liver failure syndrome 3, MIM#	618641) PMID:31204009
- SCYL1: green, (biallelic; Spinocerebellar ataxia, autosomal recessive 21, MIM#616719) PMID:26581903 PMID:29419818
- SEC16B: amber, (monoallelic; Polycystic liver disease (with or without kidney cysts), MONDO:0000447, SEC16B-related) PMID:28375157 PMID:28862642
- SEC61B: amber, (monoallelic; Polycystic liver disease with or without renal cysts) PMID:28862642 PMID:30652979
- SEC63: green, (monoallelic; Polycystic Liver Disease 2 with or without kidney cysts (617004)) PMID:15133510
- SEMA7A: amber, (biallelic; Cholestasis, progressive familial intrahepatic, 11 , MIM# 619874) PMID:34585848
- SERAC1 (serine active site containing 1): green, (biallelic; 3-methylglutaconic aciduria with deafness, encephalopathy, and Leigh-like syndrome, MIM#	614739) PMID:29205472
- SERPINA1: green, (biallelic; Emphysema due to AAT deficiency, MIM#613490; Emphysema-cirrhosis, due to AAT deficiency, MIM#613490) PMID:20301692 PMID:9041988
- SH2D1A: green, (x-linked; Lymphoproliferative syndrome, X-linked, 1, MIM#	308240) PMID:6306053 PMID:9771704
- SKIC2: green, (biallelic; Trichohepatoenteric syndrome 2, MIM# 614602; Respiratory infections) PMID:22444670 PMID:33114497
- SKIC3: green, (biallelic; Trichohepatoenteric syndrome 1, MIM#	222470) PMID:17318842 PMID:20176027
- SLC10A2: amber, (biallelic; bile acid malabsorption, primary, 1 MONDO:0013214; Disorders of bile acid metabolism) PMID:9109432 PMID:40814585
- SLC25A13: green, (biallelic; Citrullinemia, type II, neonatal-onset, MIM#	605814) PMID:21424115 PMID:11343052; (biallelic; Citrullinemia, type II, neonatal-onset, MIM# 605814)
- SLC27A5: red, (unknown; Disorder of bile acid metabolism)
- SLC30A10: green, (biallelic; Hypermanganesemia with dystonia 1, MIM# 613280) PMID:22341972 PMID:22341971 | red, (biallelic; Hypermanganesemia with dystonia 1, MIM# 613280)
- SLC37A4: green, (monoallelic; Congenital disorder of glycosylation) PMID:33964207
- SLC40A1: red, (monoallelic; Hemochromatosis, type 4, MIM# 606069)
- SLC51A: red, (biallelic; Cholestasis, progressive familial intrahepatic, 6, MIM#	619484) PMID:31863603
- SLC51B: red, (biallelic; Bile acid malabsorption, primary, 2, MIM# 619481; Congenital diarrhoea) PMID:28898457
- SLCO1B1: green, (other; Rotor syndrome MONDO:0009379 (MIM#237450), Disorders of bilirubin metabolism and biliary transport)
- SLCO1B3: green, (other; Rotor syndrome MONDO:0009379 (MIM#237450), Disorders of bilirubin metabolism and biliary transport)
- SMPD1: red, (biallelic; Niemann-Pick disease)
- STN1: green, (biallelic; Cerebroretinal microangiopathy with calcification and cysts 2, MIM#617341) PMID:27432940 PMID:32627942
- TALDO1: green, (biallelic; Transaldolase deficiency, MIM#606003) PMID:29923087 PMID:23315216; (biallelic; Transaldolase deficiency, MIM# 606003)
- TFAM: amber, (biallelic; Mitochondrial DNA depletion syndrome 15 (hepatocerebral type) MIM#617156) PMID:27448789 PMID:29021295
- TFR2: red, (biallelic; Haemochromatosis, type 3 (MIM#604250)) PMID:24847265 PMID:29743178
- TJP2: green, (biallelic; Cholestasis, progressive familial intrahepatic 4, MIM# 615878) PMID:24614073 PMID:25921221; (biallelic; Cholestasis, progressive familial intrahepatic 4, MIM#	615878) PMID:24614073 PMID:25921221
- TKFC: amber, (biallelic; Triokinase and FMN cyclase deficiency syndrome, MIM#618805; Developmental delay) PMID:32004446
- TMEM216 (transmembrane protein 216): red, (biallelic; Meckel syndrome 2, MIM# 603194)
- TRMU: green, (biallelic; Liver failure, transient infantile, MIM#	613070) PMID:19732863 | amber, (biallelic; Liver failure, transient infantile, MIM# 613070)
- TULP3: green, (biallelic; Hepatorenocardiac degenerative fibrosis, MIM# 619902)
- UGT1A1: green, (biallelic; Disorders of haem degradation and bilirubin metabolism; Crigler-Najjar syndrome type 1 MONDO:0021020, Crigler-Najjar syndrome type 2 MONDO:0011725) PMID:26595536; (biallelic; Crigler-Najjar syndrome, type I MIM#218800; Crigler-Najjar syndrome, type II MIM#606785)
- UNC45A: green, (biallelic; Osteootohepatoenteric syndrome, MIM# 619377; Cholestasis) PMID:29429573
- UROD: green, (monoallelic; Porphyria cutanea tarda (Porphyrias with erosive photodermatosis)) PMID:9792863
- UROS: green, (biallelic; Porphyrias with erosive photodermatosis; Porphyria, congenital erythropoietic 263700) PMID:8829650 PMID:28334762
- USP53: green, (biallelic; Cholestasis, progressive familial intrahepatic, 7, with or without hearing loss, MIM# 619658) PMID:30250217 PMID:32124521
- VIPAS39: green, (biallelic; Arthrogryposis, renal dysfunction, and cholestasis 2, MIM#613404) PMID:20190753
- VMA22: green, (biallelic; Congenital disorder of glycosylation, type IIo, MIM#	616828) PMID:26833332 PMID:29759592
- VPS33B: green, (biallelic; Arthrogryposis, renal dysfunction, and cholestasis 1 (MIM#208085)) PMID:31240160 PMID:31777725
- VPS50: green, (biallelic; Neurodevelopmental disorder with microcephaly, seizures, and neonatal cholestasis , MIM#619685; Neonatal cholestatic liver disease) PMID:34037727
- WDR83OS: green, (biallelic; Neurodevelopmental disorder with variable familial hypercholanemia, MIM#	621016) PMID:39471804 PMID:30250217
- YARS1: green, (biallelic; Infantile-onset multisystem neurologic, endocrine, and pancreatic disease 2, MIM# 619418) PMID:30304524 PMID:29232904
- YKT6: amber, (biallelic; Syndromic disease, MONDO:0002254, YKT6-related) PMID:38522068
- ZFYVE19: green, (biallelic; Cholestasis) PMID:32737136

Parent terms: is a Gastroenterological disorders
